GO term: regulation of collagen biosynthetic process
Species: Danio rerio
Database: Gene Ontology annotations
Description: Any process that modulates the frequency, rate or extent of the chemical reactions and pathways resulting in the formation of collagen, any of a group of fibrous proteins of very high tensile strength that form the main component of connective tissue in animals.
Identifier: GO:0032965
Synonyms: regulation of collagen anabolism; regulation of collagen biosynthesis; regulation of collagen formation; regulation of collagen synthesis
Parent terms: is a regulation of biosynthetic process; is a regulation of collagen metabolic process
Regulates: regulates collagen biosynthetic process
Aspect: biological process
Evidence codes: IGI genetic interaction; IMP mutant phenotype

Genes annotated directly (3):
- pkd1a (polycystic kidney disease 1a): acts upstream of or within, IGI with ZFIN:ZDB-MRPHLNO-100707-2, ZFIN:ZDB-MRPHLNO-100707-3 PMID:20335443
- pkd1b (polycystic kidney disease 1b): acts upstream of or within, IGI with ZFIN:ZDB-MRPHLNO-100707-2, ZFIN:ZDB-MRPHLNO-100707-3 PMID:20335443
- pkd2 (polycystic kidney disease 2): acts upstream of or within, IMP PMID:20335443
